regulation of adhesion of symbiont to host epithelial cell (GO:1905226)
Homo sapiens, miEAA, GO Annotations indirect mature

microRNAs (1):
hsa-miR-335-5p
